Organism: Homo sapiens
Source: Harmonizome dataset DisGeNET Gene-Disease Associations
Set type: disease
Association: gene-disease associations curated from genetic association studies
Measurement: genetic association by data aggregation from genome-wide association and other genetic association studies

Genes (17):
NODAL, GLI2, CDON, CRIPTO, TGIF1, FGFR1, SHH, FGF8, DISP1, PTCH1, DLL1, GAS1, SIX3, ZIC2, TWSG1, CNOT1, FOXH1

Gene set: Semilobar Holoprosencephaly
A type of holoprosencephaly in which the left and right frontal and parietal lobes are fused and the interhemispheric fissure is only present posteriorly. (Human Phenotype Ontology, HP_0002507)
Link: https://www.disgenet.org/browser/0/1/0/C0751617
